Disease: Nasal voice
Species: Homo sapiens
Database: DisGeNET, all sources
UMLS: C0566620
Class: Finding

Score 0.1 to 0.3 (93):
ARVCF, BMP4, CDH1, CHAT, COL13A1, COMT, DLG1, DLX4, DYNC1I2, GP1BB, GRIN2A, SNHG14, IRF6, LIFR, LMNA, MGP, MSX1, MYH3, MYO9A, NDN, NONO, PCNT, PLEC, PPM1B, NECTIN1,
RREB1, SLC3A1, SLC18A2, SLC18A3, SLC25A1, SMS, SNAP25, SNRPB, SNRPN, SPG7, VAMP1, TBX1, TFAP2A, TPM2, TPM3, HIRA, UBB, UFD1, MKRN3, DGCR6, ESS2, TP63, HERC2, CRLF1, ARHGAP29,
MYOT, BAG3, PREPL, SEC24C, MATR3, MED12, DGCR2, HUWE1, PQBP1, MKRN3-AS1, ZMPSTE24, SRCAP, IQSEC2, PHF8, ATP6V0A2, NPAP1, SIN3A, SRPX2, LRP12, ZDHHC9, DGCR8, MAGEL2, SELENON, GRHL3, SLC5A7,
IRF2BPL, UPF3B, EHMT1, CAMKMT, PYROXD1, MEGF10, MYPN, MGME1, SYT2, AMER1, PWAR1, JMJD1C, NALCN, KANSL1, SNORD115-1, AGRN, PWRN1, SNORD116-1
